Organism: Homo sapiens
Source: Harmonizome dataset DisGeNET Gene-Disease Associations
Set type: disease
Association: gene-disease associations curated from genetic association studies
Measurement: genetic association by data aggregation from genome-wide association and other genetic association studies

Genes (42):
ATXN3, DCTN1, DKK1, DLST, DOK7, EMD, FH, FHL1, FOXP1, GDAP1, IGFALS, KIF1B, LMNA, MAD2L1BP, MATR3, MAX, MDH2, MFN2, MTMR2, MUSK, MYCN, PMP22, RET, SDHA, SDHAF2,
SDHB, SDHC, SDHD, SEPTIN9, SETBP1, SLC25A11, SLC52A3, SLC5A7, SOD1, SYNE1, SYNE2, TMEM127, TMEM43, TRIM2, TRPV4, TUBB3, VHL

Gene set: Vocal Cord Paralysis
A loss of the ability to move the vocal folds. (Human Phenotype Ontology, HP_0001605)
Link: https://www.disgenet.org/browser/0/1/0/C0042928
